microRNA set: VLDLR
Species: Homo sapiens
Database: miEAA, NPInter mature

microRNAs (162):
hsa-miR-181c-3p, hsa-miR-140-3p, hsa-miR-1322, hsa-miR-26a-2-3p, hsa-miR-193a-3p, hsa-miR-381-3p, hsa-miR-524-3p, hsa-miR-493-3p, hsa-miR-432-3p, hsa-miR-544a, hsa-miR-376b-3p, hsa-miR-718, hsa-miR-4282, hsa-miR-518c-3p, hsa-miR-627-5p, hsa-miR-335-3p, hsa-miR-520c-3p, hsa-miR-586, hsa-miR-1305, hsa-miR-3148, hsa-miR-759, hsa-miR-186-3p, hsa-miR-4273, hsa-miR-3185, hsa-miR-942-5p,
hsa-miR-200b-3p, hsa-miR-330-3p, hsa-miR-373-3p, hsa-miR-16-2-3p, hsa-miR-539-5p, hsa-miR-520h, hsa-miR-3201, hsa-miR-128-3p, hsa-miR-3128, hsa-miR-545-3p, hsa-miR-383-5p, hsa-miR-195-3p, hsa-miR-137-3p, hsa-miR-300, hsa-miR-3192-5p, hsa-miR-512-3p, hsa-miR-218-1-3p, hsa-miR-337-3p, hsa-miR-27a-3p, hsa-miR-130b-3p, hsa-miR-520f-3p, hsa-miR-125b-2-3p, hsa-miR-636, hsa-miR-10b-3p, hsa-miR-192-3p,
hsa-miR-382-3p, hsa-miR-1245a, hsa-miR-129-2-3p, hsa-miR-1266-5p, hsa-miR-26b-3p, hsa-miR-1297, hsa-miR-19b-2-5p, hsa-miR-578, hsa-miR-32-3p, hsa-miR-1293, hsa-miR-877-3p, hsa-miR-4283, hsa-miR-520a-3p, hsa-miR-450b-3p, hsa-miR-633, hsa-miR-548t-5p, hsa-miR-4272, hsa-miR-3187-3p, hsa-miR-769-3p, hsa-miR-519c-3p, hsa-miR-99b-3p, hsa-miR-568, hsa-miR-2117, hsa-miR-520g-3p, hsa-miR-100-3p,
hsa-miR-519d-3p, hsa-miR-4325, hsa-miR-425-3p, hsa-miR-20b-3p, hsa-miR-508-3p, hsa-miR-561-3p, hsa-miR-513a-3p, hsa-miR-181a-3p, hsa-miR-593-3p, hsa-miR-944, hsa-miR-99a-3p, hsa-miR-372-3p, hsa-miR-338-3p, hsa-miR-885-3p, hsa-miR-3183, hsa-miR-141-3p, hsa-miR-376c-3p, hsa-miR-106b-3p, hsa-miR-136-3p, hsa-miR-302c-3p, hsa-miR-370-3p, hsa-miR-93-3p, hsa-miR-1284, hsa-miR-27b-3p, hsa-miR-3167,
hsa-miR-193b-3p, hsa-miR-17-3p, hsa-miR-562, hsa-miR-449b-3p, hsa-miR-326, hsa-miR-520b-3p, hsa-miR-6766-3p, hsa-miR-552-3p, hsa-miR-1468-5p, hsa-miR-802, hsa-miR-340-3p, hsa-miR-150-3p, hsa-miR-520e-3p, hsa-miR-182-3p, hsa-miR-590-3p, hsa-miR-3165, hsa-miR-519a-3p, hsa-miR-18b-3p, hsa-miR-219a-1-3p, hsa-miR-454-3p, hsa-miR-302e, hsa-miR-106a-3p, hsa-miR-526b-3p, hsa-miR-18a-3p, hsa-miR-181b-5p,
hsa-miR-181d-5p, hsa-miR-603, hsa-miR-302d-3p, hsa-miR-1277-3p, hsa-miR-302b-3p, hsa-miR-1271-5p, hsa-miR-744-3p, hsa-miR-519b-3p, hsa-miR-513b-5p, hsa-miR-921, hsa-miR-625-3p, hsa-miR-4782-3p, hsa-miR-607, hsa-miR-3163, hsa-miR-200a-3p, hsa-miR-96-3p, hsa-miR-302a-3p, hsa-miR-548n, hsa-miR-452-3p, hsa-miR-1206, hsa-miR-4263, hsa-miR-581, hsa-miR-188-3p, hsa-miR-297, hsa-miR-153-3p,
hsa-miR-548k, hsa-miR-4314, hsa-miR-3145-3p, hsa-miR-20a-3p, hsa-miR-30d-3p, hsa-miR-376a-3p, hsa-miR-520d-3p, hsa-miR-3130-3p, hsa-miR-3118, hsa-miR-1283, hsa-miR-4262, hsa-miR-299-3p
